GO term: D-ribitol-5-phosphate cytidylyltransferase activity
Species: Macaca mulatta
Database: Gene Ontology annotations
Description: Catalysis of the reaction: D-ribitol 5-phosphate + CTP = CDP-ribitol + diphosphate.
Identifier: GO:0047349
Synonyms: CTP:D-ribitol-5-phosphate cytidylyltransferase activity
Parent terms: is a cytidylyltransferase activity
Aspect: molecular function
Evidence codes: IBA biological aspect of ancestor; IEA electronic annotation

Genes annotated directly (1):
- CRPPA (CDP-L-ribitol pyrophosphorylase A): enables, IEA; IBA
